Relations of Homo sapiens SEMA3B in MSigDB transcription factor motif sets, through Pathway Commons

SEMA3B has its expression controlled by ATF6; CREB1; E4F1; HNF4A; JUN; OR5I1; PAX4; SP1; TCF3; VDR; XBP1; ZIC1; ZIC2; ZIC3.